# Polycythemia

Organism: Homo sapiens
Source: DisGeNET, all sources
Class: Disease or Syndrome

Score 0.3 or more (8):
- VHL (von Hippel-Lindau tumor suppressor)
- EPOR (erythropoietin receptor)
- JAK2 (Janus kinase 2)
- SLC30A10 (solute carrier family 30 member 10)
- EGLN1 (egl-9 family hypoxia inducible factor 1)
- GH1 (growth hormone 1)
- HBA1 (hemoglobin subunit alpha 1)
- HBB (hemoglobin subunit beta)

Score 0.1 to 0.3 (13):
SERPINE1, FH, ACVRL1, CCND1, BPGM, MYRF, TMEM258, CYB5R3, ENG, EPAS1, EPO, FBN1, PKLR

Score below 0.1, mostly text-mined (61):
- CD177 (CD177 molecule)
- HIF1A (hypoxia inducible factor 1 subunit alpha)
- ARHGEF7 (Rho guanine nucleotide exchange factor 7)
- ABL1 (ABL proto-oncogene 1, non-receptor tyrosine kinase)
- ACO1 (aconitase 1)
- BCR (BCR activator of RhoGEF and GTPase)
- CD40 (CD40 molecule)
- NFKB1 (nuclear factor kappa B subunit 1)
- STAT5A (signal transducer and activator of transcription 5A)
- ASCC1 (activating signal cointegrator 1 complex subunit 1)
- H3P40 (H3 histone pseudogene 40)
- ALB (albumin)
- BCL2L1 (BCL2 like 1)
- BGN (biglycan)
- RUNX1 (RUNX family transcription factor 1)
- EDN1 (endothelin 1)
- EGFR (epidermal growth factor receptor)
- FUT1 (fucosyltransferase 1 (H blood group))
- G6PD (glucose-6-phosphate dehydrogenase)
- CBLIF (cobalamin binding intrinsic factor)
- GYPA (glycophorin A (MNS blood group))
- HBG2 (hemoglobin subunit gamma 2)
- HCK (HCK proto-oncogene, Src family tyrosine kinase)
- IGF1 (insulin like growth factor 1)
- KLK1 (kallikrein 1)
- MIF (macrophage migration inhibitory factor)
- MT3 (metallothionein 3)
- NFE2 (nuclear factor, erythroid 2)
- PDC (phosducin)
- PIK3R1 (phosphoinositide-3-kinase regulatory subunit 1)
- PIK3R2 (phosphoinositide-3-kinase regulatory subunit 2)
- MAPK8 (mitogen-activated protein kinase 8)
- MAPK9 (mitogen-activated protein kinase 9)
- SDHD (succinate dehydrogenase complex subunit D)
- SST (somatostatin)
- STAT5B (signal transducer and activator of transcription 5B)
- ELOC (elongin C)
- ELOB (elongin B)
- TCHH (trichohyalin)
- VEGFA (vascular endothelial growth factor A)
- LAP (Laryngeal adductor paralysis)
- CUL2 (cullin 2)
- SOCS1 (suppressor of cytokine signaling 1)
- CBFA2T2 (CBFA2/RUNX1 partner transcriptional co-repressor 2)
- KLK4 (kallikrein related peptidase 4)
- RAPGEF5 (Rap guanine nucleotide exchange factor 5)
- RBX1 (ring-box 1)
- PPP1R13B (protein phosphatase 1 regulatory subunit 13B)
- SMUG1 (single-strand-selective monofunctional uracil-DNA glycosylase 1)
- NPTN (neuroplastin)
- SETD2 (SET domain containing 2, histone lysine methyltransferase)
- KLK12 (kallikrein related peptidase 12)
- PPP1R12C (protein phosphatase 1 regulatory subunit 12C)
- SESN2 (sestrin 2)
- EGLN2 (egl-9 family hypoxia inducible factor 2)
- EGLN3 (egl-9 family hypoxia inducible factor 3)
- ASPRV1 (aspartic peptidase retroviral like 1)
- ASXL1 (ASXL transcriptional regulator 1)
- MIR17 (microRNA 17)
- RAB4B-EGLN2 (RAB4B-EGLN2 readthrough (NMD candidate))
- RN7SL263P (RNA, 7SL, cytoplasmic 263, pseudogene)

UMLS: C0032461
